# RAD21 A549 hg19 (part 1 of 2)

Organism: Homo sapiens
Source: Enrichr library ENCODE TF ChIP-seq 2015
Set type: target genes near binding peaks of a transcription factor in ChIP experiments
Resource: http://genome.ucsc.edu/ENCODE/downloads.html

Genes (3039):
A1BG, A2ML1, AAAS, AADAT, AAMDC, AARSD1, AASDHPPT, ABCA15P, ABCA17P, ABCA2, ABCA3, ABCB8, ABCC1, ABCC5, ABHD15, ABHD3, ABHD5, ABHD6, ABLIM3, ABR, ABT1, ABTB2, ABTB3, ACBD4, ACHE,
ACKR3, ACOT13, ACP2, ACSM1, ACSM3, ACSS2, ACTR1A, ACTR3, ADAM15, ADAM17, ADAMTS17, ADAMTS8, ADAMTSL2, ADAMTSL5, ADAP1, ADCK5, ADD2, ADGRB2, ADGRG2, ADGRG6, ADISSP, ADK, ADORA2B, ADPGK, ADRA1B,
ADRA1D, ADRA2A, ADRA2B, ADRM1, ADSS2, AFAP1L2, AFF1, AFF4, AGAP2-AS1, AGBL3, AGFG1, AGMO, AGO2, AHCY, AHCYL1, AHI1, AHI1-DT, AIMP2, AIPL1, AJUBA, AKAP12, AKAP13, AKAP8L, AKR1B1, AKR1C2,
AKR1C4, ALAD, ALCAM, ALDH1A2, ALDH3A2, ALDH7A1, ALDOB, ALG10, ALG10B, ALG14, ALG3, ALKBH1, ALKBH2, ALOXE3, ALPL, AMFR, AMIGO2, AMIGO3, AMZ2P1, ANAPC2, ANKLE1, ANKRD10, ANKRD13B, ANKRD13D, ANKRD18A,
ANKRD2, ANKRD20A11P, ANKRD20A2P, ANKRD20A3P, ANKRD20A4P, ANKRD20A5P, ANKRD31, ANKRD36, ANKRD36B, ANKRD39, ANKRD44, ANKRD46, ANKRD50, ANKRD52, ANKRD53, ANKRD6, ANO3, ANO6, ANTXR1, ANXA2, ANXA2P2, ANXA2R, ANXA5, AOC2, AP2A1,
AP3M1, AP3M2, AP4B1, AP4E1, AP5B1, AP5S1, APBA1, APBB2, APLN, APMAP, APOA5, APOB, APOL2, APOO, APP, AQP3, AQP7, ARF5, ARF6, ARFGAP2, ARFRP1, ARG2, ARHGAP19, ARHGAP19-SLIT1, ARHGAP22,
ARHGAP26, ARHGAP27, ARHGAP42, ARHGEF12, ARHGEF16, ARHGEF17, ARHGEF39, ARIH2, ARK2N, ARL2, ARL2-SNX15, ARL2BP, ARL4A, ARL5A, ARL6IP1, ARL8B, ARMC12, ARMC5, ARMCX6, ARPC1A, ARPC3, ARPP19, ARRB2, ARRDC3, ARSI,
ARSJ, ARTN, ARV1, ASAP1, ASAP2, ASB6, ASCC3, ASF1B, ASNSD1, ASTL, ATAD1, ATAD2B, ATF7IP, ATG13, ATG16L1, ATG2A, ATL1, ATL3, ATM, ATMIN, ATN1, ATOSA, ATOSB, ATP1A1-AS1, ATP1B3,
ATP2B4, ATP5MC2, ATP5MJ, ATP6V0CP3, ATP6V0D1, ATP6V0E2, ATP6V1G2, ATP7A, ATP8B3, ATXN1, ATXN2L, ATXN3, ATXN7L3B, AUH, AVPR1A, AXIN1, AZGP1P1, AZIN1, B2M, B3GALNT2, B3GAT2, B3GLCT, B4GALNT1, B4GALT1, B4GALT4,
BABAM2, BACE1, BAG3, BAIAP2L1, BAK1, BAMBI, BANK1, BARX2, BASP1, BASP1-AS1, BATF2, BATF3, BAX, BAZ2A, BBOF1, BBOX1, BBS10, BBS12, BBS5, BBX, BCAM, BCAR3, BCAS4, BCL11B, BCL2A1,
BCL2L1, BCL6B, BCO2, BCORP1, BCRP2, BDH2, BECN1, BEND3, BEND6, BHLHE40, BICD2, BICDL3P, BICRA, BIRC2, BLM, BLOC1S4, BLTP3A, BLVRB, BMERB1, BMP1, BMPR1B, BNIP1, BNIP3L, BOD1, BOLA3,
BOLA3-DT, BOLL, BPI, BPTF, BRIX1, BRMS1, BRWD3, BTBD1, BTBD10, BTBD17, BTBD18, BTC, BTD, BTG1, BZW1, C11orf24, C11orf86, C12orf42, C12orf57, C15orf40, C16orf86, C16orf95, C18orf32, C19orf12, C19orf33,
C1GALT1, C1orf115, C1orf220, C1orf52, C1QBP, C1QL4, C1QTNF2, C1QTNF8, C1R, C1RL, C1RL-AS1, C1S, C20orf203, C2CD3, C2CD5, C3orf36, C3orf49, C3orf80, C5orf24, C6orf147, C6orf52, C6orf89, C8G, CA11, CA12,
CA2, CAAP1, CABCOCO1, CABP1, CACNA2D1, CACNB3, CACNG7, CACYBP, CAD, CADM1, CAGE1, CALB2, CALHM5, CALM2, CAMK1D, CAMK2D, CAMLG, CAMSAP2, CAMTA2, CAPN1, CAPN5, CAPRIN2, CARINH, CARMIL1, CARMIL2,
CASKIN2, CASP10, CASP2, CASP6, CASP7, CASP8, CATIP, CATSPER4, CATSPERD, CATSPERG, CATSPERZ, CAV1, CBL, CBLL1, CBLN2, CCBE1, CCDC107, CCDC110, CCDC124, CCDC142, CCDC144A, CCDC144BP, CCDC144CP, CCDC148, CCDC149,
CCDC171, CCDC175, CCDC18, CCDC42, CCDC6, CCDC7, CCDC71L, CCDC83, CCDC85A, CCDC85B, CCDC87, CCDC88A, CCDC88C, CCN1, CCN2, CCND1, CCNI2, CCPG1, CCR1, CCR10, CCS, CCT4, CD164, CD24, CD274,
CD300LG, CD55, CD6, CD80, CD8A, CD99P1, CDAN1, CDC20B, CDC25B, CDC26, CDC37, CDC37L1, CDC40, CDC42BPA, CDC42BPG, CDC42EP2, CDC42EP4, CDC50A, CDC73, CDH1, CDH23, CDH24, CDIN1, CDIPT, CDK17,
CDK2AP1, CDK3, CDK5RAP3, CDK9, CDKL4, CDS2, CEACAM1, CEBPA, CEBPB, CEBPD, CEMIP, CEMIP2, CENPB, CENPL, CENPO, CENPS, CENPS-CORT, CEP104, CEP112, CEP120, CEP126, CEP135, CEP70, CEP85, CERK,
CERS1, CERS5, CETN4P, CFAP126, CFAP299, CFAP52, CFAP58, CFAP68, CFAP77, CFH, CFL1P1, CFLAR-AS1, CGB1, CGRRF1, CHCHD10, CHCHD6, CHCT1, CHD1L, CHD9, CHRNA5, CHRNE, CHST11, CHST7, CIAO1, CIAO3,
CIB1, CIB2, CILK1, CILP, CIMIP5, CISD2, CISD3, CITED2, CITED4, CLASP1, CLASP2, CLCF1, CLDN1, CLEC12B, CLGN, CLIP1, CLIP2, CLOCK, CLPB, CLSTN2, CLTB, CLU, CLUL1, CMSS1, CMTM3,
CNEP1R1, CNNM1, CNNM2, CNNM4, CNOT2, CNOT4, CNPY1, CNPY2, COA1, COA5, COBLL1, COG2, COG8, COIL, COL13A1, COL16A1, COL1A1, COL1A2, COL22A1, COL23A1, COL26A1, COL27A1, COL5A1, COL8A2, COLCA1,
COMMD2, COMTD1, COPS4, COPS7A, COPZ1, COQ10A, CORO2B, COX14, COX15, COX7A2L, COX7B, COX8A, COXFA4L3, CPEB3, CPED1, CPNE4, CPNE7, CPNE8, CPS1-IT1, CPSF1, CRABP2, CREB3L2, CREB5, CREG2, CRELD1,
CREM, CRIP1, CRIPT, CRKL, CRLF3, CRYBB2P1, CRYZ, CSHL1, CSMD3, CSNK1A1, CSNK1G1, CSPP1, CST9, CT62, CTBP2, CTCF, CTSA, CTSD, CTSL, CTSO, CTXN1, CUTC, CUX1, CXCL2, CXCL3,
CXCL5, CXorf58, CXXC1, CYB561D1, CYB5B, CYC1, CYFIP2, CYP1B1, CYP26A1, CYP2U1, CYP51A1, CYREN, CYRIB, CYS1, DAB2, DACT3, DAGLA, DAPK2, DARS2, DCAF11, DCC, DCLRE1B, DCTN1, DCTPP1, DCUN1D2,
DCXR, DDAH2, DDI2, DDIT4, DDX18, DDX20, DDX23, DDX41, DDX47, DDX55, DDX59, DDX6, DDX60, DDX60L, DEAF1, DECR1, DECR2, DEF6, DENND1C, DENND4B, DENND5A, DENND6B, DENR, DEPDC1B, DEPTOR,
DESI2, DFFB, DGAT1, DGAT2, DGKA, DHODH, DHRS13, DHRS4, DHRS4-AS1, DHRS4L1, DHRS7, DHX34, DHX8, DIAPH1, DIP2A, DIP2B, DIPK1A, DIRAS2, DIRC3, DISP3, DKK1, DKKL1, DLG4, DLGAP1-AS1, DLL3,
DMAC2, DMAP1, DMTN, DNAAF2, DNAAF3, DNAAF9, DNAH7, DNAI1, DNAJB2, DNAJC9, DNAJC9-AS1, DNAL1, DNLZ, DNM1, DNM2, DNMBP, DNMT3A, DNPH1, DOC2GP, DOCK3, DOCK4, DOCK5, DOP1A, DPAGT1, DPH1,
DPP9, DPY19L1, DRC12, DRD1, DSEL, DSN1, DSTYK, DTL, DTWD2, DTX4, DUSP1, DUSP10, DUSP11, DUSP13B, DUSP18, DUSP23, DUSP28, DUSP5, DVL1, DYNC2I1, DYNC2I2, DYNC2LI1, DYNLL1, DYRK3, E4F1,
EBF1, EBLN3P, EBP, ECE2, ECH1, ECHDC2, ECI1, EDAR, EDEM1, EDN1, EEA1, EED, EEF1A1, EEF2, EEF2K, EFCAB13, EFHD1, EFNA4, EFNB1, EGFR, EGR1, EGR2, EHD2, EHD3, EHD4,
EI24, EID2, EID2B, EIF1B, EIF2B4, EIF2S3, EIF3F, EIF3G, EIF3J, EIF4EBP3, ELF3, ELF5, ELFN1, ELK4, ELL3, ELMO1, ELMO3, ELMOD2, ELN, ELOA2, ELOVL2, ELP6, EME2, EML3, EML4,
EMP1, ENC1, ENDOG, ENOSF1, ENOX1, ENTPD5, EOGT, EOMES, EP400, EPB41L4A, EPB41L4A-AS1, EPB41L4A-DT, EPB41L4B, EPC1, EPDR1, EPHA1, EPHA10, EPHA6, EPHB1, EPHB3, EPHB4, EPHB6, EPM2AIP1, EPO, EPPIN,
EPPIN-WFDC6, EPRS1, EPS8, ERBB3, ERCC4, ERCC6L2, ERCC6L2-AS1, ERI2, ERLIN2, ERMN, ERMP1, ERP29, ESAM, ESCO1, ESPL1, ESRRA, ESS2, ESYT2, ETNK1, ETS2, EVPLL, EXD1, EXD3, EXO1, EXOG,
EXOSC9, EXT2, EXTL2, EXTL3, F10, F13B, F2R, F2RL1, F5, FA2H, FADS1, FAF1, FAF2, FAM131C, FAM151B, FAM162A, FAM167A, FAM167B, FAM171A1, FAM184A, FAM194C, FAM201A, FAM20A, FAM215A, FAM216A,
FAM217B, FAM219A, FAM220A, FAM229B, FAM241A, FAM241B, FAM47E-STBD1, FAM50B, FAM66C, FAM89B, FANCC, FANCG, FANCI, FARP1, FASTKD4, FBXL8, FBXO11, FBXO16, FBXO17, FBXO33, FBXO34, FBXO47, FBXO5, FBXO6, FBXO7,
FBXW5, FCHO2, FCHSD2, FDXACB1, FEM1A, FEM1B, FGD6, FGF1, FGF18, FGF19, FGF7, FGF8, FGFBP2, FGFBP3, FGFR1, FHIP2A, FHOD3, FIBP, FIGLA, FIGN, FITM2, FKBP10, FKBP3, FKBP7, FKBP8,
FLJ33065, FLJ33534, FLJ36777, FLJ40852, FLJ42627, FLJ45983, FLNA, FLNB, FLRT3, FLT3LG, FLVCR1, FLVCR1-DT, FLVCR2, FMNL2, FMNL3, FMO4, FNDC3B, FNDC5, FNTB, FOSB, FOSL2, FOXA1, FOXA2, FOXA3, FOXD1,
FOXD2, FOXN2, FOXS1, FRA10AC1, FRK, FRMD3, FRMD6-AS1, FRMPD4, FRS2, FRS3, FSD1L, FUCA1, FUNDC1, FXN, FXR2, FXYD3, FXYD7, FZD5, G3BP1, GAA, GABPB2, GABRA5, GAD1, GADD45B, GADD45G,
GALK1, GALNS, GALNT10, GALNT11, GALNT13, GALNT14, GALNT4, GALR2, GAREM1, GASK1B, GATA3, GATA6, GATAD1, GBA1, GBA1LP, GBE1, GBX2, GCLC, GCLM, GDF1, GDF5, GDPD1, GDPD2, GDPD3, GDPD5,
GDPGP1, GEM, GFER, GFI1B, GFM1, GFOD1, GGA1, GGA2, GGNBP1, GGT7, GH1, GHR, GHRLOS, GINM1, GINS3, GINS4, GIPC3, GJC3, GLCE, GLI1, GLIPR1L1, GLIPR1L2, GLIS3, GLOD5, GLRA1,
GLRA2, GLRX2, GLTP, GLTPD2, GMCL1, GMIP, GMPS, GNA13, GNAI1, GNAS, GNAT1, GNG11, GNPTAB, GOLT1A, GON7, GORASP2, GOSR1, GP5, GPAT4, GPCPD1, GPD2, GPER1, GPKOW, GPN3, GPR108,
GPR142, GPR156, GPR160, GPR3, GPR35, GPR37, GPR37L1, GPR39, GPR55, GPRC5A, GPRC5B, GPRIN1, GPX8, GRAMD1C, GRIN2A, GRIN3A, GRIN3B, GRK2, GRK5, GRN, GRPR, GRWD1, GSE1, GSS, GSTA4,
GSTP1, GTF2E2, GTF2F1, GTF2H2C, GTF2H2C_2, GTF2I, GTSE1, GTSE1-DT, GUCY1A2, GUCY2EP, GULP1, GUSBP11, GUSBP2, GUSBP5, GXYLT1, GYS1, H1-10, H1-10-AS1, H19, H2AC21, H2AX, H2AZ1, H2AZ2, H3C12, H4C4,
H4C8, HACD1, HACD2, HACL1, HAO2, HAPLN2, HAPLN3, HARBI1, HAS2, HAS2-AS1, HAS3, HAUS5, HAUS7, HAVCR1, HAX1, HBEGF, HBQ1, HCFC1R1, HCG25, HCN1, HCN3, HCRTR1, HDAC1, HDAC10, HDAC5,
HDAC7, HDDC3, HEBP2, HERC5, HERC6, HERPUD2, HES1, HES3, HEXIM2, HEYL, HIBADH, HIBCH, HIC1, HINT1, HINT3, HIVEP1, HLCS, HMGB2, HMGB3P1, HMGCR, HNF1A-AS1, HNF1B, HNMT, HNRNPD, HNRNPLL,
HNRNPUL1, HOOK2, HOTAIRM1, HOXA1, HOXA5, HOXB5, HOXC10, HOXC13, HPCAL1, HPD, HPGD, HPS1, HROB, HS1BP3, HS3ST1, HS3ST3B1, HSD17B14, HSD17B6, HSD3B7, HSD52, HSPA2, HSPA4L, HTR1E, HYCC1, IARS1,
IBA57, ICA1L, ICAM1, ID2, IDE, IDH1, IDS, IER2, IER3, IER5, IER5L, IFI35, IFIT3, IFT22, IFT38, IFT46, IFT57, IGBP1, IGF2, IGF2BP1, IGFBP3, IGFBP4, IGFBP7, IGSF11, IGSF9,
IKBKB, IKZF3, IL12A, IL12B, IL19, IL1RAP, IL1RAPL2, IL20, IL27RA, IL6, IL6R, ILK, IMMP2L, IMP3, INAVA, INHBE, INKA1, INKA2, INO80C, INPP1, INPP4B, INPP5D, INPP5F, INPP5K, INSL6,
INSYN2B, INTS1, INTS14, INTS15, INTS6, INTS7, IPO13, IPO9, IQGAP2, IRAK2, IRF2BPL, IRF9, IRGM, ISCU, ISG20, ISG20L2, ITFG2, ITGA1, ITGA10, ITGA2, ITGA3, ITGA4, ITGA6, ITGA9, ITGB3,
ITGB8, ITLN2, ITPKB, ITPR1, ITPR2, ITPRID2, IVNS1ABP, IZUMO4, JADE1, JADE2, JADE3, JAG1, JAGN1, JAK2, JARID2, JMJD1C, JMJD6, JRK, JUN, JUP, KAT2B, KAT5, KATNB1, KATNBL1, KAZALD1,
KCNA2, KCNA7, KCND1, KCNE1, KCNF1, KCNG3, KCNH1, KCNH4, KCNJ11, KCNJ2-AS1, KCNJ6, KCNK5, KCNT1, KCTD12, KCTD18, KCTD19, KCTD20, KCTD6, KDELR1, KDM3B, KHDC1, KHK, KIAA0319, KIAA1549, KIAA1549L,
KIAA1671, KIF18A, KIF1B, KIF20B, KIF21A, KIF22, KIF26A, KIF27, KIFAP3, KIFC2, KIFC3, KIRREL1, KIRREL3-AS3, KISS1R, KITLG, KLC2, KLF10, KLF4, KLF6, KLF7, KLHDC8B, KLHDC9, KLHL12, KLHL22, KLHL24,
KLHL27, KLHL3, KLK10, KMO, KPTN, KRT7, KRTAP5-5, KRTCAP2, KYNU, LACTB2, LAMA3, LAMB1, LAMC1, LAMC2, LAMC3, LARS2, LENEP, LETMD1, LGI4, LGR6, LHFPL2, LHFPL6, LHFPL7, LIG3, LIMCH1,
LIMK2, LIN28B, LIN7B, LINC00102, LINC00111, LINC00229, LINC00240, LINC00254, LINC00313, LINC00466, LINC00473, LINC00474, LINC00475, LINC00479, LINC00482, LINC00518, LINC00574, LINC00612, LINC01011, LINC01465, LINC01550, LINC01600, LINC01963, LINC02716, LINC02875,
LINC03040, LINGO1, LIX1, LKAAEAR1, LMAN2, LMBR1L, LMCD1, LMO1, LMTK2, LNPEP, LOC100128076, LOC100128191, LOC100129196, LOC100129387, LOC100129726, LOC100130581, LOC100130855, LOC100130890, LOC100130987, LOC100131060, LOC100131096, LOC100131138, LOC100131366, LOC100132273, LOC100132707,
LOC100133286, LOC100133991, LOC100190940, LOC100268168, LOC100287042, LOC100287177, LOC100287879, LOC100288069, LOC100288198, LOC100288428, LOC100289019, LOC100302650, LOC100306951, LOC100499177, LOC100499227, LOC100505478, LOC100505549, LOC100505622, LOC100505658, LOC100505666, LOC100505676, LOC100505681, LOC100505702, LOC100506033, LOC100506190,
LOC100506233, LOC100506385, LOC100506409, LOC100506474, LOC100506746, LOC100506757, LOC100506804, LOC100506810, LOC100506866, LOC100506939, LOC100507140, LOC100507194, LOC100507246, LOC100507266, LOC100507373, LOC100507501, LOC100616668, LOC100630918, LOC100652770, LOC113230, LOC144481, LOC144571, LOC145663, LOC145783, LOC152217,
LOC153469, LOC153684, LOC154092, LOC254100, LOC254128, LOC255130, LOC256880, LOC283050, LOC283089, LOC283104, LOC283194, LOC284009, LOC284080, LOC284294, LOC284632, LOC284751, LOC284950, LOC285375, LOC285540, LOC285626, LOC285847, LOC286186, LOC286190, LOC286467, LOC338588,
LOC339529, LOC339593, LOC340544, LOC344967, LOC375295, LOC388630, LOC389247, LOC400027, LOC400236, LOC400604, LOC400680, LOC400752, LOC401588, LOC439949, LOC440028, LOC440117, LOC440288, LOC440356, LOC441177, LOC63930, LOC643542, LOC643723, LOC644246, LOC644838, LOC645212,
LOC645431, LOC646903, LOC646938, LOC647323, LOC647979, LOC648691, LOC653486, LOC727710, LOC728084, LOC728723, LOC728724, LOC729020, LOC730091, LOC730101, LOC730102, LOC730668, LOC731223, LOC80054, LOC81691, LOC93622, LPAR1, LPCAT3, LPCAT4, LPGAT1, LPIN3,
LPXN, LRBA, LRFN2, LRIG2, LRP1, LRP10, LRP11, LRRC36, LRRC37A5P, LRRC49, LRRC4C, LRRC71, LRRC8D, LRRK1, LRRN3, LRRTM3, LSG1, LSM11, LSM3, LSM4, LSMEM1, LTBP1, LTBP2, LURAP1L, LXN
